# Hematopoietic Cell Transformed Artery Human

Organism: Homo sapiens
Source: Enrichr library CellMarker 2024
Set type: marker genes of a cell type
Resource: http://bio-bigdata.hrbmu.edu.cn/CellMarker/

Genes (10):
FCER1G, HCST, UCP2, TYROBP, PPP1R9B, CD44, CD53, NKG7, PTPRC, ITGA2B
